Organism: Homo sapiens
Source: DSigDB
Evidence: approved drug, PubChem bioassay activity

Targets (3):
- EIF4G1 (eukaryotic translation initiation factor 4 gamma 1)
- SV2A (synaptic vesicle glycoprotein 2A)
- CACNA1B (calcium voltage-gated channel subunit alpha1 B)

Compound: Levetiracetam
